# chloroplast photosystem II binding

Organism: Arabidopsis thaliana
Source: Gene Ontology annotations
Aspect: molecular function
Evidence codes: IDA direct assay; IPI physical interaction

Binding to a chloroplast photosystem II.

Genes annotated directly (2):
- AT4G02530 (chloroplast thylakoid lumen protein): enables, IPI with psbD, psbC, psbB PMID:28874535
- AT1G71500 (Rieske (2Fe-2S) domain-containing protein): enables, IDA PMID:25511433

Identifier: GO:0062068
Parent terms: is a protein-containing complex binding
